# EEA1 (early endosome antigen 1)

Organism: Homo sapiens
Source: ChEA3 tissue library, osteoblast
Content: genes co-expressed with the factor in samples of this tissue

Co-expressed genes (300):
BRD10, ANKIB1, WDFY3, ASH1L, BRAF, INO80D, SETD7, TTC3, DNAJC13, KIDINS220, ZYG11B, WDR7, FER, USP34, SGPP1, ATP9A, ITSN2, ANKRD12, MAP1A, DMXL1, SKIC3, MON2, TRIP11, TAOK1, VPS41,
GNAQ, NCOA2, KRIT1, CHIC1, ZNF148, VPS13B, MYO9A, CAMK2D, RAD50, UBR3, SNX13, KMT2C, TXNRD3, PHC3, SETX, USF3, ZNF800, SGMS1, RAB3GAP2, MPDZ, OSBPL8, PCGF5, RANBP2, ZBTB41, MAN1A2,
HECTD1, RAB11FIP2, ATG2B, STAM, PYGO1, USP24, LRRC37A16P, AKAP11, TRAPPC8, UBE4A, ARB2A, ZFYVE9, GSK3B, LNPEP, JHY, NF1, PIK3CA, BTBD7, ZNF570, SPOPL, CAMSAP2, BLTP1, VCPIP1, DMXL2, SEL1L,
ZNF81, RIMOC1, AKAP9, LMBR1, PIK3C2A, CCSER2, XPR1, EFR3A, ZNF708, UBR2, RELCH, PFN1P2, VPS13D, TPP2, STRN, PTAR1, ALS2, ANKRD26, ZMYM4, HOOK3, DOP1A, BPTF, PDP1, ATRX, CSDE1,
KIF16B, ZNF638, SECISBP2L, EXOC6B, TMCC1, PHF20L1, CPLANE1, UBN2, GPATCH2L, USP9X, TRAPPC11, FRS2, HMBOX1, MAP9, PLEKHM3, DSTYK, HCFC2, TDRD3, VPS50, ATMIN, ELK4, GOLM2, HYCC2, SPG11, TNKS,
ZKSCAN1, SMG1, SPIRE1, GOLGB1, ZC3H11A, SLC66A3, ARFGEF1, PFKFB2, FBXL17, TRPM7, ZNF417, ARHGEF12, PIKFYVE, TMED10, RNF11, MKLN1, LCA5, STX7, GALNT11, KIF13A, CDC42BPA, KLHL27, MED13, MBD5, KIAA0232,
DENND4A, ATOSA, RASAL2, MTDH, KIFAP3, TBC1D5, CPNE3, PHKB, YTHDF3, TBC1D12, TMEM106B, NUFIP2, ZNF106, KMT2E, CFAP97, VWA8, CMTR2, RALGAPB, TBCEL, MIER1, PEAK1, ACAP2, SRPK2, RP11-113D6.10, MIA3,
ZNF621, ZNF836, FAT1, XRN1, AC013264.1, BIVM-ERCC5, GCC2, UTRN, ZBTB1, ZNF780B, LONP2, PLA2G12A, NHLRC2, FCHSD2, ANKRD50, CASD1, CRYBG3, KCTD18, SBNO1, RBM41, DDHD1, AFF4, DOCK1, PURA, SCAF11,
LYST, MYO1E, ARHGAP12, RAPGEF2, EPDR1, DENND4C, BMPR2, EPM2AIP1, EPS15, ATP11B, RMDN2, BNIP2, RALGAPA1, DENND1B, PCYOX1, CLIP1, STAM2, EXOC4, WASHC5, BORCS5, TENT2, PIGN, CYP2U1, ATR, ZNF25,
GABPA, ZNF234, EBF1, UFL1, DNAJC10, NEMF, NEK7, MIB1, TTC28, FBXL4, ALPK2, SLC30A4, MAP3K2, SPAG9, MBNL1, STX6, TNKS2, SHPRH, MACF1, CUL5, FNDC3B, DNAJC3, PPM1A, SOS2, ZXDB,
ZNF518A, PTPN14, SOS1, BBX, AHNAK, EXOC5, MICU3, SPPL2A, RBM12B, USP32, HEATR5B, ZDHHC21, LPGAT1, PRSS23, PPM1H, ZNF91, SLC33A1, SBF2, PTPN4, AGGF1, VPS8, PRKAR1A, TAF1, DDX6, ULK2,
RAB30, ZNF441, NNT, CLOCK, KLHL9, IQGAP1, SH3YL1, TTC3P1, OSBPL1A, RBMS3, TK2, KIF27, JMY, CEP290, BBS9, SEC31A, TJP1, ANKRD17, TMTC3, FAM171B, ZNF623, ZNF252P, MMAA, ESR1, DNAJB14
